Organism: Homo sapiens
Source: Enrichr library DSigDB
Set type: genes related to a drug: targets, kinase assay hits, perturbation signatures and literature links
Resource: http://tanlab.ucdenver.edu/DSigDB/DSigDBv1.0/

Genes (16):
CXCL8, TDP1, RGS4, AR, PPARD, ABCB1, MAP4K2, MDM2, ABCC2, IL5, MDM4, CYP2D6, NR1H4, DRD2, HRH1, SLC22A2

Gene list: Desloratadine CTD 00003720
